Signature: Ovarian_Biade06_22genes_benign
Species: Homo sapiens
Database: GeneSigDB
Description: Table 2 Genes upregulated and associated with group I (benign cluster) as determined by hierarchical clustering
Tissue: Ovarian
Study organism: Human
Platform: Custom cDNA Array
Source paper: PMID 16969345, Table2Benign1

Genes (20):
ALDH1A1, CCN2, CCNT1, COL1A2, COL6A1, COL6A3, ERCC5, GATM, IGFBP5, LHFPL6, LRP6, MAOB, MAPK1, MATN2, PBX3, SFRP1, SOX10, SPARC, SPARCL1, TPM2
